lung large cell carcinoma
Homo sapiens, Harmonizome dataset DISEASES Text-mining Gene-Disease Association Evidence Scores

Set type: disease
Association: gene-disease associations from automated text-mining of biomedical literature
Measurement: association by text-mining

Genes (137):
SYP CHGA NCAM1 ENO2 NKX2-1 KRT7 SAT1 KRT20 LCN1 TP53 ASCL1 TTF1 PRPF40B UPK3A ADGRB3 FMNL3 COTL1 FMNL2 VIL1 FMNL1 DAAM2 CNN1 DIAPH2 GRP GPAT3
CDKN2A NAPSA EGFR IL2RG DAAM1 DIAPH1 PSMD4 MIB1 KRAS GLE1 SST PDGFRA NTRK2 CALCA GNB1L FSCN3 KRT18 APOLD1 G3BP1 HRAS NNAT CDH1 SLC2A1 VGF FSCN2
AFP CCND1 ST6GALNAC1 IL22RA1 TAGLN CDX2 TAP1 MET UBE2C MST1 GJC1 MEN1 KRT5 NRAS NEUROD1 FSCN1 SFTPA1 PPCS CD44 PAX9 FMN1 PLAUR B3GAT1 VEGFD ARHGDIA
USF2 MYEF2 CRHR2 FANCF FDFT1 ERBB2 RB1 TIAM1 MMP2 KRT17 ELAVL3 KRT8 BCL2 ERCC1 UMPS NOCT HK1 CDH2 PTPRC CALB2 CAPN2 MKI67 SMUG1 GPR162 KRT19
KRT10 AVP AMACR SALL4 ALPG ALPP ALPL GJA1 PGM1 C5AR1 CXCL8 ARHGEF1 OSM CALM3 CALM2 CALM1 SMARCB1 THBD PCNA ATP2C1 IL6 CD68 TIMP1 TRAF3 MMP9
CALCR E2F1 CYP21A2 SFN ZNF135 HDAC3 LYZ HDC ACP3 FLT4 THRB GP6
